Disease: pyridoxine-dependent epilepsy
Species: Mus musculus
Database: Alliance of Genome Resources disease annotations
Description: An epilepsy that is characterized by intractable seizures within the first weeks to months of life that are not controlled with antiepileptic drugs but respond both clinically and electrographically to large daily supplements of pyridoxine.
Identifier: DOID:0080768
Synonyms: EPD; PDE; pyridoxine dependency; pyridoxine dependency with seizures; pyridoxine-dependent seizures; vitamin B6-dependent seizures
Parent terms: is a autosomal recessive disease; is a early-onset epilepsy
Child terms with annotated genes: early-onset vitamin B6-dependent epilepsy 4 (1); early-onset vitamin B6-dependent epilepsy 1 (1)
Evidence codes: IEA electronic annotation; TAS traceable author statement

Associated genes (1):
- Aldh7a1 (aldehyde dehydrogenase family 7, member A1): implicated, TAS (Aldh7a1<tm1d(EUCOMM)Hmgu>) PMID:32969477 | implicated via orthology, IEA based on aldh7a1 (Dre)

Further genes annotated to more specific terms (1):
- Plpbp (pyridoxal phosphate binding protein)
